Organism: Homo sapiens
Source: ChEA3, GTEx co-expression library
Content: the 300 genes whose expression follows the factor's most closely across GTEx samples

Co-expressed genes (300):
IER2, CSRNP1, DUSP1, ZFP36, FOS, JUND, EGR1, FOSL2, C11orf96, BTG2, GADD45B, FOSB, MAFF, SOCS3, NFIL3, NXT1, NR4A1, TIPARP, PLK3, ZNF331, ADAMTS1, MIDN, RHOB, ITPRIP, CDKN1A,
SNORA48, CCNL1, NFKBIZ, MYC, JUN, CEBPD, KLF2, PPP1R15A, MAP3K8, ATF3, SERTAD3, DCUN1D3, PPP1R15B, PNRC1, SNORD10, CHSY1, SERTAD1, SLC10A3, RELA, ZBTB21, BHLHE40, RNF122, MCL1, AEBP2, JAG1,
ZC3H12A, NR4A3, PIM1, PIGA, ERF, HES4, SNORA70, BCOR, KLF6, ARL5B, FOXC1, ZFP36L1, ID2, SIK1, IER3, EIF4A3, SMURF1, SNORA27, NFKBIA, JOSD1, EGR3, KDM6B, CHD1, CRIP1, JAK2,
COL18A1, SNAI1, IRF2BP2, EMD, RAP1B, NOTCH3, SRSF3, IRF2BPL, VGLL4, NDEL1, MIDEAS, AVPI1, ARID5A, CEBPB, IER5L, NF2, FTX, THBD, PER1, LMNA, AMIGO2, NTF3, MCAM, AGPAT3, KLF4,
LETR1, WTIP, ACTN4, SNORD83B, FBXW4P1, MEGF6, TNFAIP3, SNORA52, CH25H, TOB1, KLF11, FOXC2, PLS3, SNORD21, METRNL, PLEKHG3, SNHG15, USP36, MAPK7, ACKR3, AGGF1, MLST8, CSRP2, KCTD10, ETS2,
GEM, HES1, HCCAT5, SPATA2, PEX11B, TASP1, ADIRF, SNORA63B, SNORD35A, ZFP3, ARV1, TRABD2B, ZFP36L2, KLHDC10, ZNF410, TMEM161B-DT, LINC01265, YWHAE, HAUS7, STING1, PLEKHG2, ID3, DNAJC28, ECM2, MKKS,
MMP19, MYADM, MAPK1IP1L, MED30, ADAMTS4, SKIL, NAP1L4, COL14A1, RNF217, BCL3, PRMT9, ID4, SNORA68, TGIF1, PPRC1, ITPKC, TBXA2R, HBEGF, PLXDC2, BHLHE40-AS1, MYLIP, FGF13-AS1, TBC1D10A, RARA, RBMS1,
STARD7, HAPLN3, SMAD7, BTRC, GJA4, PINK1, SNX33, MAP10, NKAPD1, KCTD20, FHL5, COA5, IL6, H1-10, JRK, ZNF302, FOXRED1, SCARF2, IPO13, MTMR8, NDUFAF6, SPOPL, SNORD46, MNT, C6orf136,
ARHGEF39, HAS1, KIF1B, TBX18, ING1, MRPL35, ZNF407-AS1, NFS1, CCDC3, MPI, C1QTNF7, BTG3, PXDC1, CPED1, SERTAD2, RGS5, ATP1B3, AASDHPPT, SNORA55, HECA, ANKRD37, HEY2, DYNLL2, MT1JP, RNF157,
NGF, MSANTD4, SNHG33, RSU1, AP2B1, LARS2, EVA1C, ATP10D, EIF5, OTUD6B-AS1, TVP23C, NTPCR, CRTC3, CDK2, RHBDD3, PELI1, MIR22HG, PDPK1, REL, H3-3B, ZNF195, RNF34, DCLRE1A, KBTBD6, GTF2B,
ADAMTS9-AS2, KLF10, SIRT3, GSPT2, CWC15, LIG4, AVPR1A, PCDHB7, RGS16, SNORD33, GPR20, LDLRAD2, RASSF1, PAWR, RNF220, DIS3L, SOX7, SNORA81, DDX47, DDAH2, DSTN, METTL6, PLAU, LANCL2, SLC71A1,
PICALM, AFF4, ELL2, ACBD5, FMOD, RLF, ERAL1, ATF7, NEURL1, ATPAF1, PLSCR3, CCL2, MEDAG, RABL6, KAT14, OCIAD1, WWC3, PTPA, VAPB, ACOT13, ATXN7, CCDC25, LYRM2, BMP2, ACTA2

Transcription factor: JUNB (JunB proto-oncogene, AP-1 transcription factor subunit)
